# Uterine_Luo05_89genes

Organism: Homo sapiens
Source: GeneSigDB
Tissue: Uterine
Study organism: Human
Platform: affy_HG-U95A
Source paper: PMID 15604209, Table1b1

TABLE 1b. Categorical list of differentially expressed genes in LSMC treated with GnRHa (6h) compared with TGF-  type II receptor antisense-pretreated cells GnRHa 6 h vs. TGF- -RII antisense (P < 0.001) 

Genes (81):
AASS AGTR1 AMELX AMPD3 ANGPT1 APOL1 BHLHE40 CALD1 CARD8 CBX1 CDKN1B COL18A1 COPB2 CUL1 EDIL3 EEF1A1 EGR2 EGR3 ELF4 FKBP4 FSTL3 G3BP2 GAB1 GATA2 GHRH
GJA1 GJB5 GNA13 HES1 HNRNPDL HSP90B1 IFNGR1 IK ILF3 IQGAP2 KLF10 L3MBTL1 LCP2 LILRB1 LMAN2 LRRC23 MAFF MAMLD1 MBD3 MBOAT7 MTHFD2 MYF5 MYH11 MYL1 MZF1
NSD2 ORM1 PDGFA PDK2 POR PPIE PPIP5K2 PRKCG PRRX1 RAB6A RUNDC3A SGCD SH2B3 SMOX TAF10 TGFB1 TNFAIP1 TRIM21 TXNDC5 TYMS UBB UBC UBE3A UCP3 VAMP2
WASH6P WASHC4 WHR1 ZBTB1 ZNF205 ZNF623
